Disease: congenital anomalies of the kidney and urinary tract 3
Species: Xenopus laevis
Database: Alliance of Genome Resources disease annotations
Description: A congenital anomalies of the kidney and urinary tract that has material basis in heterozygous mutation in the NRIP1 gene on chromosome 21q11-q21.
Identifier: DOID:0051078
Synonyms: CAKUT3; congenital anomalies of kidney and urinary tract 3; NRIP1-related condition
Parent terms: is a congenital anomalies of the kidney and urinary tract
Evidence codes: IEA electronic annotation

Associated genes (2):
- nrip1.L (nuclear receptor interacting protein 1 L homeolog): implicated via orthology, IEA based on NRIP1 (Hsa)
- nrip1.S (nuclear receptor interacting protein 1 S homeolog): implicated via orthology, IEA based on NRIP1 (Hsa)
